Organism: Mus musculus
Source: Alliance of Genome Resources disease annotations
Evidence codes: IEA electronic annotation

Associated genes (1):
- Mrps23 (mitochondrial ribosomal protein S23): implicated via orthology, IEA based on MRPS23 (Hsa)

Disease: combined oxidative phosphorylation deficiency 46
A combined oxidative phosphorylation deficiency that has material basis in homozygous or compound heterozygous mutation in the MRPS23 gene on chromosome 17q22.
Identifier: DOID:0112115
Synonyms: COXPD46; MRPS23-related condition
Parent terms: is a autosomal recessive disease; is a combined oxidative phosphorylation deficiency
